# YDR341C

Organism: Saccharomyces cerevisiae
Source: YeastEnrichr library PPI Hubs BioGRID 2018
Set type: interaction partners of the named gene

Genes (55):
BFR1, DHH1, ESP1, FPR1, HHT1, HHT2, HSP104, IST3, MMS22, NAB2, PMP1, RPN1, RPN10, RPN11, RPT5, SSB2, tD(GUC)Q, tR(ACG)Q2, TRR4, UBC, UTP8, VAM6, YNCB0015W, YNCB0016W, YNCD0011W,
YNCD0012W, YNCD0013C, YNCE0010W, YNCE0028C, YNCG0017W, YNCG0021W, YNCG0023C, YNCG0032W, YNCG0038C, YNCI0008C, YNCI0010C, YNCJ0006W, YNCJ0008W, YNCJ0011W, YNCJ0012W, YNCJ0013C, YNCJ0014C, YNCJ0026W, YNCK0006C, YNCK0017W, YNCK0018C, YNCL0007W, YNCL0008W, YNCL0040W, YNCM0004C,
YNCM0024W, YNCM0033C, YNCN0008C, YNCO0012C, YNCO0019W
